CHLA15
Homo sapiens, Harmonizome dataset DepMap CRISPR Gene Dependency

Neuroblastoma cell line (Cancer Dependency Map)

Link: https://depmap.org/portal/cell_line/ACH-001300
Set type: cell line
Association: gene-cell line associations by sensitivity of cell line to gene knockdown
Measurement: relative cell proliferation

Genes (567):
SERPINF1, TBX20, ALK, MYT1, INSM2, FUT2, INSR, RAB19, ECE1, F7, EVX2, ZFYVE28, TTYH3, CFAP96, DRD4, BCOR, C12orf57, ADRA2C, NPW, HAND2, FBXO8, REPIN1, LIN28B, ISL1, LRRC75A,
SNX25, ULBP2, PROX1, APOC1, WDR17, ATN1, GPR32, NTF4, NECTIN1, ARID1B, PDIA4, ACRBP, PHOX2B, SRXN1, TXLNG, ZNF497, ACVR1B, SLCO2B1, BCL7A, HPD, ASB9, LOC105375355, AFMID, PLIN2, SLC35A1,
RPRD1A, RAB40B, LUZP1, C11orf71, SLC6A12, OASL, ADAMTS1, C1QTNF9, PPP1R15A, KRT6B, IQSEC3, KLHL2, ZNF324, NGB, GRTP1, PATZ1, ZNF292, PHF21A, IKBIP, DLX5, HEXIM2, PLPPR3, CDK16, S100A4, CHID1,
RFPL3, ALOX15, FGD6, SMYD4, PCGF1, TPSAB1, TSR3, TATDN2, GPRIN2, MAP3K12, ENO3, GJC3, UBR3, FCGRT, NAT16, GATA3, PARD3B, TMEM190, PIANP, ZNF608, FYN, ZMYM2, GJD4, ANGPTL4, SERHL2,
APOBEC1, LRRC23, CYP2A13, CCDC71L, CHRD, SORBS2, NRIP2, MAP2K2, OLFML1, FNIP2, FER1L6, SYT16, HSD17B8, SSX1, H1-5, CMPK2, LRRC4B, SLC10A3, IRF2BPL, TM7SF3, LFNG, ZXDC, BLOC1S3, RALGDS, PCDH9,
CALHM3, AFF4, DYNLT1, MSI2, SSC5D, WDR89, KRT85, STX11, PRSS3, TSPAN11, KDM5A, ZNF41, SOX13, TBX4, ARIH2, GPR132, TMBIM1, PPP2R2B, HDAC2, STARD10, CASZ1, BCL2, SIVA1, BCL2L14, SLC25A39,
PTGES, FGD5, AOC3, ACAP3, ZBTB7C, PLAC8, FAM149A, H3-5, CLCN7, PTPRU, ZDHHC16, PALM, HOXC4, CACNB1, ZDHHC11, H1-4, OR2H1, SRD5A1, IGFBP4, G3BP1, PBX3, SPACA7, ZNF425, TMX1, CUL7,
RING1, AEBP1, DNASE1L1, PTPN6, TRAF4, PACS2, VPS37B, NID1, TMEM200C, RCOR2, C1QTNF5, CORT, ACKR4, BORCS5, TMUB1, PHRF1, UBE3D, CITED2, TUBB6, SLC29A4, AGXT, RALA, QPCT, ING5, IDH3G,
EPS8L1, CARMIL2, ZNF282, CABP4, KLHL38, CBX7, CPLANE2, NPTX1, ENGASE, AMOTL2, ITGB2, GNG4, PTK6, ATP8B3, H4C5, CRAMP1, PHC1, GNL1, CCDC182, SMARCC1, INAVA, STX6, TFF3, OGFOD2, BAHD1,
ZNF746, TFAP2B, TMEM240, BCAS3, SOCS2, KHDRBS3, WASHC2C, ZFPM1, ACR, SPATA31F1, REEP6, TMEM278, ARRDC1, ASS1, ZMIZ1, ZFR2, ABCB8, RPUSD3, PAK3, STIM1, LRRC30, MSI1, TWIST1, EIF4H, SIMC1,
PYGO2, NBEA, FETUB, ABCG5, FLT3LG, CANT1, PROZ, VWA8, MARCHF11, ABTB3, PSG6, NABP2, OR5H14, BAG3, SLC47A1, DNAJB8, RRAS, EPN3, KCTD12, CCNF, ZNF695, KLHDC3, GIPC1, AGRN, GPC6,
AARSD1, ZNF446, HES4, KIFC3, IGSF3, COMMD6, CPNE7, LRCH2, HACE1, TMEM256, HES7, MAZ, GIPC3, CTSF, NYAP1, PMEPA1, KIAA1328, KRTAP4-8, TSPOAP1, CCDC167, HSD17B1, SRD5A3, CTBP2, PLXNB3, BRCC3,
SLC27A5, CCDC8, PHF7, CYB5D2, CABP7, HYAL3, CDA, DKK3, RNF2, PARN, ZMYND19, B4GALNT3, DSCAML1, DPPA5, CPNE9, EGLN2, LCN10, ULBP3, OTUD3, UQCC1, FLOT1, JTB, CHPF2, OTX1, GPT,
DPRX, KCNIP2, FBXO2, ADCK2, WNT7A, PALM3, APOL5, SPEF1, LGALS3, ADAMTSL1, SMPD1, CEMP1, YJEFN3, GMFG, TACSTD2, GLA, SLC39A5, LDB1, COL5A1, SPIC, RILPL2, ZNF783, EPC2, MSX1, ANTXRL,
UNC5A, H2BC3, MELTF, TMEM250, DLX6, CBARP, SCRT2, MOSPD3, GPR31, STMN3, PPM1D, KLK4, MICOS13, SGPL1, PDCD6, CALCOCO1, RUNX1T1, CISH, ERC1, TMPRSS13, TRIM61, TMEM238, EIF5AL1, ARID1A, KCNJ3,
CD164, PSPC1, B3GALT4, ARHGEF17, FBXL14, TMPO, NDUFS3, MZF1, LTF, RBM34, OR2T35, IZUMO4, MTG1, ACD, ERCC4, KRT33A, TMEM242, SSTR2, CLN6, MOGAT3, NR4A1, INMT, FTO, PRX, DRC12,
CDK5, CYP46A1, MEOX1, EED, UCN, CTDSP1, HOXD11, TP53AIP1, PSME2, PLIN3, ZFR, DGKZ, TMEM132B, NRXN1, TDP2, UBE2Q1, HPGD, EDN2, RNF139, ENOX1, HROB, ABHD1, TUBB2A, AMZ1, IRS2,
CTAGE1, PLPPR2, RGS3, SOHLH1, PRODH, MYO18A, CRX, C16orf86, DCLK1, NRG2, AJM1, ZNF536, CRYGN, MORF4L1, EFR3B, PFKFB1, GPR12, NAXD, C1QTNF9B, H2AZ2, PRR15L, SLC2A3, CRYBA1, SRSF4, SYNGR2,
DCAKD, UQCC2, CEP170, ZNF124, PEX5L, GABRE, DISP3, PCGF2, CDIN1, MXRA7, MTERF3, ITPK1, OAS1, RBMS3, NFE2, HSPA14, RHOF, NDUFAF2, GSE1, TRIM28, UQCR11, CD27, TSNAXIP1, RHBDL1, KCNH6,
VWF, ITGA8, PLAGL1, PCDHB3, TICAM1, TOR4A, DMBT1, PIM1, STOX2, RLN1, RNASEH1, HPS6, METTL15, KANK2, RHBDF2, ZNF174, C1D, CENPP, HELT, CTIF, SIGLEC11, RILPL1, SLC31A1, PTPN9, WWC2,
FURIN, CDC25C, FDFT1, NPEPPS, PTAR1, LAX1, CACNB3, TTC33, KRTAP5-1, CLK1, FKBP9, NHS, TBC1D28, FAM135B, SYNCRIP, SFTPC, DLX1, DHX40, MAN2B1, C17orf58, SDHA, NRROS, KRT4, F3, SSX5,
DSCC1, PLEKHG6, MYOZ3, PIR, ETV1, LONRF3, NRL, ARMC2, C1QTNF4, STS, EID2B, HSD11B2, LANCL3, STMP1, CBX2, MRAS, C1orf74, DRC4, SYCN, INKA1, CHST13, CCDC136, ZFAND5, SLC6A13, H4C3,
TUBB2B, STAT5A, RNF5, SPANXN1, QRICH1, PSG2, FBXO45, TMEM41B, CYP2W1, CRABP1, PLD2, VCPKMT, BRIP1, DCAF10, C1orf122, KCTD1, ACACB
